microRNA set: SKA1
Species: Homo sapiens
Database: miEAA, miRTarBase mature

microRNAs (12):
- hsa-miR-192-5p
- hsa-miR-6845-3p
- hsa-miR-328-3p
- hsa-miR-519e-5p
- hsa-miR-215-5p
- hsa-miR-193b-3p
- hsa-miR-196a-3p
- hsa-miR-6771-3p
- hsa-miR-515-5p
- hsa-miR-5695
- hsa-miR-519d-5p
- hsa-miR-3613-3p
